Relations of Homo sapiens FLNC in curated interaction databases, through Pathway Commons

FLNC interacts with ABL1 (IntAct) [PMID 17474147]; ACLY (BioGRID) [PMID 35831314]; ADRA1A (IntAct/HPRD) [PMID 15525470]; ADRA1B (IntAct/HPRD) [PMID 15525470]; ADRA1D (IntAct/HPRD) [PMID 15525470]; AGR2 (BioGRID) [PMID 30575818]; AHCY (BioGRID) [PMID 35831314]; AIFM1 (BioGRID) [PMID 35831314]; AIMP2 (BioGRID) [PMID 35831314]; ANK3 (IntAct/BioGRID) [PMID 21223964]; ANKRD28 (BioGRID) [PMID 22863883]; ANKS1B (BioGRID) [PMID 33961781]; ANLN (BioGRID) [PMID 31586073]; AP3S1 (BioGRID) [PMID 22863883]; ARFGEF2 (BioGRID) [PMID 22863883]; ATOH1 (BioGRID) [PMID 27542412]; ATP5F1B (BioGRID) [PMID 35831314]; BAP1 (BioGRID) [PMID 35446349]; BRCA1 (BioGRID) [PMID 26831064]; C6orf141 (IntAct/BioGRID) [PMID 28514442]; CALD1 (BioGRID) [PMID 35271311]; CAMKK2 (IntAct/BioGRID) [PMID 20562859]; CAPN3 (BioGRID/HPRD) [PMID 14506720]; CAPZB (BioGRID) [PMID 35271311]; CARD8 (BioGRID) [PMID 26186194].
FLNC interacts with CCT7 (BioGRID) [PMID 35831314]; CCT8 (BioGRID) [PMID 35831314]; CDC42 (BioGRID) [PMID 31478661]; CDC73 (BioGRID) [PMID 27462432]; CDK2 (BioGRID) [PMID 21319273]; CFTR (IntAct) [PMID 29924966, 36012204]; CHMP4B (BioGRID) [PMID 31586073]; CHMP4C (BioGRID) [PMID 31586073]; CIT (BioGRID) [PMID 31586073]; COLGALT1 (BioGRID) [PMID 35831314]; CRK (IntAct) [PMID 17474147]; CTTNBP2NL (BioGRID) [PMID 22863883]; CUL2 (BioGRID) [PMID 35831314]; CUL3 (IntAct/BioGRID) [PMID 21145461]; CUL4A (BioGRID) [PMID 32235678]; CYLD (BioGRID) [PMID 27591049]; DCTN1 (BioGRID) [PMID 22939629]; DDB1 (BioGRID) [PMID 22939629]; DDR1 (IntAct) [PMID 22057045]; DOCK6 (IntAct/BioGRID) [PMID 30021884]; DPYSL2 (BioGRID) [PMID 35831314]; DTX3 (BioGRID) [PMID 33403043]; DVL1 (BioGRID) [PMID 26186194]; DYNC1H1 (BioGRID) [PMID 22939629]; DYNLRB1 (BioGRID) [PMID 22939629].
FLNC interacts with DYRK1A (BioGRID) [PMID 30773093]; DYSF (IntAct/BioGRID) [PMID 23414517]; ECT2 (BioGRID) [PMID 31586073]; EEF1D (BioGRID) [PMID 22939629]; EEF1G (BioGRID) [PMID 22939629]; ENO1 (IntAct/BioGRID) [PMID 22939629, 23414517]; EPRS1 (BioGRID) [PMID 35831314]; ERI2 (IntAct/BioGRID) [PMID 26186194, 28514442]; ESR2 (IntAct) [PMID 21182203]; FASN (BioGRID) [PMID 35831314]; FBLIM1 (BioGRID) [PMID 33961781]; FBXL22 (IntAct/BioGRID) [PMID 22972877]; FBXO43 (BioGRID) [PMID 34645483]; FBXW11 (BioGRID) [PMID 25515538, 25900982]; FGD5 (BioGRID) [PMID 33762435]; FLG (IntAct/BioGRID) [PMID 30021884]; FLNA (BioGRID) [PMID 35831314]; FLNB (BioGRID) [PMID 22863883]; FN1 (BioGRID) [PMID 19738201]; FOXF1 (IntAct/BioGRID) [PMID 25609649]; FRYL (IntAct/BioGRID) [PMID 28514442, 33961781]; FURIN (HPRD) [PMID 9412467]; FYN (IntAct) [PMID 17474147]; GJA1 (BioGRID) [PMID 35391932]; GNG3 (IntAct/BioGRID) [PMID 28514442, 33961781].
FLNC interacts with GRB2 (IntAct) [PMID 17474147]; H2AC4 (IntAct/BioGRID) [PMID 30021884]; H2AC8 (IntAct/BioGRID) [PMID 30021884]; H2BC18 (IntAct/BioGRID) [PMID 30021884]; HIPK3 (BIND/HPRD) [PMID 15231748]; HMGCS1 (BioGRID) [PMID 35831314]; HSD17B10 (BioGRID) [PMID 35831314]; HSPA1A (BioGRID) [PMID 32687490]; HSPA1B (BioGRID) [PMID 32687490]; HSPA5 (BioGRID) [PMID 36042349]; HSPA7 (BioGRID) [PMID 32687490]; HSPA8 (BioGRID) [PMID 32687490]; HSPB2 (IntAct/BioGRID) [PMID 26465331]; HSPB7 (IntAct/BioGRID) [PMID 28514442, 33961781]; IARS1 (BioGRID) [PMID 35831314]; IGSF8 (BioGRID) [PMID 23463506]; IKBKB (BioGRID) [PMID 22863883]; INPPL1 (BioGRID/HPRD) [PMID 11739414]; IPO5 (BioGRID) [PMID 35831314]; IQCB1 (IntAct/BioGRID) [PMID 21565611]; JUN (IntAct) [PMID 25609649]; KARS1 (BioGRID) [PMID 35831314]; KCMF1 (BioGRID) [PMID 22863883]; KCND2 (BioGRID/HPRD) [PMID 11102480]; KCTD13 (IntAct/BioGRID) [PMID 26186194, 28514442, 33961781].
FLNC interacts with KIF14 (BioGRID) [PMID 31586073]; KIF20A (BioGRID) [PMID 31586073]; KY (BIND/HPRD) [PMID 15385448]; LAD1 (BioGRID) [PMID 33961781]; LARS1 (BioGRID) [PMID 35831314]; LGALS9 (BioGRID) [PMID 31995728]; LONP1 (BioGRID) [PMID 35831314]; LRRC61 (BioGRID) [PMID 33961781]; LRRK2 (IntAct) [PMID 31046837]; MAP1LC3A (IntAct) [PMID 20562859]; MAP1LC3B (IntAct) [PMID 20562859]; MAP2K4 (BioGRID/HPRD) [PMID 9006895]; MAP3K13 (IntAct/BioGRID) [PMID 32707033]; MAPT (IntAct) [PMID 35063084]; MARS1 (BioGRID) [PMID 35831314]; MAT2A (BioGRID) [PMID 35831314]; MCM2 (BioGRID) [PMID 25963833]; MCM5 (BioGRID) [PMID 25963833]; MDP1 (BioGRID) [PMID 28675297]; MECOM (BioGRID) [PMID 30462309]; METTL14 (BioGRID) [PMID 36597993]; MFN1 (IntAct/BioGRID) [PMID 28514442]; MLH1 (IntAct) [PMID 20706999]; MTDH (BioGRID) [PMID 22199357]; MYBPC2 (IntAct/BioGRID) [PMID 23414517].
FLNC interacts with MYBPC3 (IntAct) [PMID 21569246]; MYC (BioGRID) [PMID 29467282, 36424410]; MYOT (IntAct/BioGRID/HPRD) [PMID 11038172]; MYOZ1 (BIND/IntAct/BioGRID/HPRD) [PMID 10984498, 11171996, 11842093]; MYOZ2 (BIND/BioGRID/HPRD) [PMID 11842093]; MYOZ3 (BIND/BioGRID/HPRD) [PMID 11842093]; NAT8L (BioGRID) [PMID 26186194]; NCAPD2 (BioGRID) [PMID 22863883]; NCK1 (IntAct) [PMID 17474147]; NPHP1 (HPRD) [PMID 12006559]; NPM1 (BioGRID) [PMID 23402259]; NT5C (IntAct/BioGRID) [PMID 28514442, 33961781]; NUAK2 (IntAct/BioGRID) [PMID 28514442, 33961781]; NUDC (BioGRID) [PMID 35831314]; NUDT5 (BioGRID) [PMID 33961781]; NUP133 (BioGRID) [PMID 22939629]; NUP88 (BioGRID) [PMID 22863883]; OBSL1 (BioGRID) [PMID 24711643]; OFCC1 (IntAct/BioGRID) [PMID 28514442, 33961781]; OTUD1 (IntAct/BioGRID) [PMID 19615732, 35941131, 36357400]; OTUD4 (IntAct/BioGRID) [PMID 19615732]; PABPC1 (BioGRID) [PMID 35831314]; PAX4 (IntAct/BioGRID) [PMID 28514442]; PDLIM5 (BioGRID) [PMID 35831314]; PDPK1 (IntAct/BioGRID) [PMID 31980649].
FLNC interacts with PER2 (BioGRID) [PMID 35122331]; PHAX (BioGRID) [PMID 35271311]; PHB1 (BioGRID) [PMID 27025967]; PHLDB2 (BioGRID/HPRD) [PMID 12376540]; PIAS1 (BioGRID) [PMID 34537242]; PIK3R1 (IntAct) [PMID 17474147]; PINK1 (BioGRID) [PMID 31300519]; PIP5K1A (BioGRID) [PMID 26186194]; PLCG1 (IntAct) [PMID 17474147]; PLEKHA4 (BioGRID) [PMID 31091453]; PLEKHG2 (BioGRID) [PMID 33961781]; PLEKHO1 (IntAct/BioGRID) [PMID 28514442, 33961781]; PLOD2 (BioGRID) [PMID 35831314]; PLRG1 (BioGRID) [PMID 35831314]; PLS3 (BioGRID) [PMID 35831314]; PML (BioGRID) [PMID 34795231]; PPIB (IntAct/BioGRID) [PMID 30021884]; PRC1 (BioGRID) [PMID 31586073]; PRKAB2 (BioGRID) [PMID 19616115]; PRKAR1A (BioGRID) [PMID 35831314]; PRKCA (HPRD) [PMID 12704190]; PRKCZ (BioGRID) [PMID 29491746]; PRKN (BioGRID) [PMID 35256949, 35509820, 35987950]; PRMT1 (BioGRID) [PMID 34728620]; PRNP (IntAct/BioGRID) [PMID 29791485].
FLNC interacts with PSMA4 (BioGRID) [PMID 35831314]; PSMC4 (IntAct/BioGRID) [PMID 28514442]; PSMD12 (BioGRID) [PMID 22863883]; PSMD13 (BioGRID) [PMID 22863883]; PSMD3 (BioGRID) [PMID 22863883]; PSME1 (BioGRID) [PMID 35831314]; PTPN12 (BioGRID) [PMID 28675297]; QARS1 (BioGRID) [PMID 35831314]; RAB8B (IntAct/BioGRID) [PMID 28514442, 33961781]; RAD18 (BioGRID) [PMID 27377895]; RAPGEF2 (BioGRID) [PMID 25332235]; RAPGEF5 (IntAct/BioGRID) [PMID 28514442]; RARA (BioGRID) [PMID 23402259]; RASSF5 (IntAct/BioGRID) [PMID 20562859]; RDX (BioGRID) [PMID 35831314]; REPS1 (IntAct/BioGRID) [PMID 23414517]; RICTOR (BioGRID) [PMID 35973513]; RNF31 (BioGRID) [PMID 27545878]; RNF4 (BioGRID) [PMID 29180619]; RPL30 (IntAct/BioGRID) [PMID 30021884]; RPS6KA2 (BioGRID) [PMID 21988832]; RRP1B (IntAct) [PMID 20926688]; RTF2 (BioGRID) [PMID 33961781]; RYBP (IntAct) [PMID 34316702]; SAP30BP (BioGRID) [PMID 22939629].
FLNC interacts with SF3A3 (BioGRID) [PMID 22939629]; SF3B2 (BioGRID) [PMID 35831314]; SGCD (IntAct/BioGRID/HPRD) [PMID 10629222, 14506720]; SGCG (BIND/IntAct/BioGRID/HPRD) [PMID 10629222, 14506720]; SH3GLB1 (IntAct) [PMID 20562859]; SIAH2 (BioGRID) [PMID 30063986]; SIRT7 (BioGRID) [PMID 22586326]; SLC25A3 (BioGRID) [PMID 33961781]; SMOX (IntAct/BioGRID) [PMID 28514442]; SMURF2 (IntAct) [PMID 18157088]; SNX24 (BioGRID) [PMID 26186194]; SPDL1 (BioGRID) [PMID 30258100]; SPRYD7 (BioGRID) [PMID 33961781]; SRM (BioGRID) [PMID 35831314]; SRSF9 (BioGRID) [PMID 22939629]; SSH1 (BioGRID) [PMID 28675297]; STAU1 (BioGRID) [PMID 36232890]; STK39 (BioGRID) [PMID 35831314]; SYNM (IntAct) [PMID 25447537]; SYNPO2 (BioGRID) [PMID 20554076]; TANC2 (BioGRID) [PMID 33961781]; TES (BioGRID) [PMID 28378594]; TNFAIP1 (IntAct/BioGRID) [PMID 26186194, 28514442]; TNFAIP8 (IntAct) [PMID 17353931]; TOMM70 (IntAct) [PMID 32838362].
FLNC interacts with TOP3B (BioGRID) [PMID 35748872]; TP63 (IntAct/BioGRID) [PMID 20085233]; TRIM54 (BioGRID) [PMID 17360532, 35098666]; TRIM55 (BioGRID) [PMID 18157088]; TRIM63 (IntAct/BioGRID) [PMID 18157088]; TUBA1A (IntAct) [PMID 27291054]; TUBB3 (IntAct) [PMID 27291054]; TXNL1 (BioGRID) [PMID 22863883]; UBE2I (IntAct) [PMID 20936779]; UQCRC1 (BioGRID) [PMID 35831314]; USP14 (BioGRID) [PMID 30425250]; USP25 (BioGRID) [PMID 16501887]; USP53 (IntAct/BioGRID) [PMID 19615732]; VCAM1 (IntAct/BioGRID) [PMID 19738201, 22623428]; WARS1 (BioGRID) [PMID 35831314]; WDR77 (BioGRID) [PMID 28977470]; WIPI2 (IntAct/BioGRID) [PMID 20562859]; WNK1 (BioGRID) [PMID 20936779]; WWC1 (IntAct) [PMID 28514442]; XIRP1 (IntAct/BioGRID) [PMID 16631741, 23115302]; XIRP2 (BioGRID) [PMID 23115302].